# Nfic (nuclear factor I/C)

Organism: Mus musculus
Source: DoRothEA
Confidence scale: A (highest, curated) to E (lowest, predicted from motifs or co-expression)

Confidence A, negative mode of regulation (3):
Cyp1a1 Itga5 Matn1

Confidence A, positive mode of regulation (22):
Pole2 Cyp17a1 Tfpi2 Alas1 Smug1 Col18a1 Gfap Jun Gtf3c2 Myc Gtf3c1 Hmgb1 Tfap2a Col1a1 Trp53 Vwf Slc34a2 Hsd11b2 Pold2 Gucy1b1 Slc2a4 Fabp7
